Phenotype: absent oligodendrocytes
Species: Mus musculus
Database: Mouse Genome Informatics, Mammalian Phenotype annotations of single-gene genotypes
Description: absence of the neuroglia of the central nervous system that form the insulating myelin sheath of axons in the CNS
Identifier: MP:0003647
Synonyms: absent oligodendroglia; absent oligodendroglial cells; absent oligoglia; absent oligoglia cells
Parent terms: is a decreased oligodendrocyte number

Genes whose perturbation gives this phenotype (2):
- Nrg1 (neuregulin 1): Nrg1<tm1Cbm>/Nrg1<tm1Cbm> PMID:9892702
- Nkx2-2 (NK2 homeobox 2): Nkx2-2<tm1Jlr>/Nkx2-2<tm1Jlr> PMID:11526078
